# negative regulation of vascular associated smooth muscle cell apoptotic process

Organism: Rattus norvegicus
Source: Gene Ontology annotations
Aspect: biological process
Evidence codes: IDA direct assay; IMP mutant phenotype; ISO sequence orthology

Any process that stops, prevents or reduces the frequency, rate or extent of vascular associated smooth muscle cell apoptotic process.

Genes annotated directly (5):
- Cftr (CF transmembrane conductance regulator): involved in, IMP PMID:24999019
- Gapdh (glyceraldehyde-3-phosphate dehydrogenase): involved in, IMP PMID:28404743
- Mir138-1 (microRNA 138-1): involved in, IDA (occurs in pulmonary artery; part of cellular response to hypoxia) PMID:23485012
- Mir138-2 (microRNA 138-2): involved in, IDA (occurs in pulmonary artery; part of cellular response to hypoxia) PMID:23485012
- Slc7a5 (solute carrier family 7 member 5): involved in, IDA PMID:29687865

Genes annotated directly: involved in, ISO (6):
Dnmt1, Igf1, Mir106a, Mir17, Mir21, Mir210

Identifier: GO:1905460
Synonyms: down regulation of vascular associated smooth muscle cell apoptotic process; down regulation of vascular smooth muscle cell apoptotic process; down regulation of VSMC apoptotic process; down-regulation of vascular associated smooth muscle cell apoptotic process; down-regulation of vascular smooth muscle cell apoptotic process; down-regulation of VSMC apoptotic process
Parent terms: is a negative regulation of smooth muscle cell apoptotic process; is a regulation of vascular associated smooth muscle cell apoptotic process
Regulates: negatively regulates vascular associated smooth muscle cell apoptotic process
